D-sorbitol biosynthetic process
Rattus norvegicus, Gene Ontology annotations

The chemical reactions and pathways resulting in the formation of sorbitol (D-glucitol), one of the ten stereoisomeric hexitols. It can be derived from glucose by reduction of the aldehyde group.

Identifier: GO:0006061
Synonyms: sorbitol anabolism; sorbitol biosynthesis; sorbitol formation; sorbitol synthesis
Parent terms: is a D-sorbitol metabolic process; is a hexitol biosynthetic process
Aspect: biological process
Evidence codes: IMP mutant phenotype

Genes annotated directly (1):
- Akr1b1 (aldo-keto reductase family 1 member B1): involved in, IMP PMID:21376710; IMP PMID:6690344
